# dTMP biosynthetic process

Organism: Pseudomonas aeruginosa PAO1
Source: Gene Ontology annotations
Aspect: biological process
Evidence codes: IBA biological aspect of ancestor; IEA electronic annotation

The chemical reactions and pathways resulting in the formation of dTMP, deoxyribosylthymine monophosphate (2'-deoxyribosylthymine 5'-phosphate).

Genes annotated directly (1):
- thyA (thymidylate synthase): involved in, IEA; IBA

Identifier: GO:0006231
Synonyms: dTMP anabolism; dTMP biosynthesis; dTMP formation; dTMP synthesis
Parent terms: is a pyrimidine deoxyribonucleoside monophosphate biosynthetic process; is a pyrimidine deoxyribonucleotide biosynthetic process; is a dTMP metabolic process
